Organism: Mus musculus
Source: MSigDB 2026.2.Mm, GO cellular component

Members (29):
Ddx23, Cd2bp2, Snrpg, Snrpb, Naa12, Snrpe, Gm22365, Snrpn, Snrnp40, Tssc4, Gm23287, Snrpd2, Snrpd1, Gm22265, Gm23143, Snrpd3, Snrnp200, Aar2, Rnu5g, Gm24871, Prpf18, Prpf8, Gm25099, Gm23102, Gm24043,
Txnl4b, Prpf6, Gm23793, Gm25313

Gene list: GOCC_U5_SNRNP
U5 snRNP
Exact source: GO:0005682
